Organism: Homo sapiens
Source: Probes & Drugs

Targets (20):
- ALDH1A1 (aldehyde dehydrogenase 1 family member A1): biochemical pActivity 4.95
- ALOX15 (arachidonate 15-lipoxygenase): biochemical pActivity 5.1
- BLM (BLM RecQ like helicase): biochemical pActivity 4.55
- CASP1 (caspase 1): biochemical pActivity 5.1
- CASP7 (caspase 7): biochemical pActivity 5.1
- FBXO3 (F-box protein 3): biochemical pActivity 4.9
- FFP: biochemical pActivity 4.45
- GAA (alpha glucosidase): biochemical pActivity 4.8
- HPGD (15-hydroxyprostaglandin dehydrogenase): biochemical pActivity 5.1
- HSD17B10 (hydroxysteroid 17-beta dehydrogenase 10): biochemical pActivity 4.55
- KDM4E (lysine demethylase 4E): biochemical pActivity 4.8
- KMT2A (lysine methyltransferase 2A): biochemical pActivity 5.1
- LEF: biochemical pActivity 4.9
- MAPK1 (mitogen-activated protein kinase 1): biochemical pActivity 4.4
- MAPT (microtubule associated protein tau): biochemical pActivity 4.7
- MEN1 (menin 1): biochemical pActivity 5.1
- POLB (DNA polymerase beta): biochemical pActivity 4.4
- PTPN11 (protein tyrosine phosphatase non-receptor type 11): biochemical pActivity 4.65
- TGR: biochemical pActivity 5.55
- USP2 (ubiquitin specific peptidase 2): biochemical pActivity 4.57

Compound: PD181245
